Relations of Saccharomyces cerevisiae NHP2 in curated interaction databases, through Pathway Commons

NHP2 interacts with AAR2 (IntAct/BioGRID) [PMID 11805826, 16429126]; DSN1 (BioGRID) [PMID 21107429]; GAR1 (IntAct/BioGRID) [PMID 9843512, 9848653, 11433018, 14759368, 16554755, 18467557 and 2 more]; GBP2 (IntAct) [PMID 16429126]; HAS1 (IntAct/BioGRID) [PMID 11805826, 16429126]; IMD3 (IntAct) [PMID 16429126]; IMD4 (IntAct) [PMID 16429126]; KRI1 (IntAct/BioGRID) [PMID 16554755]; KRR1 (IntAct/BioGRID) [PMID 16554755]; LSM1 (BioGRID) [PMID 23222640]; MUS81 (IntAct/BioGRID) [PMID 11805837]; NAB2 (BioGRID) [PMID 19840948]; NAF1 (IntAct/BioGRID) [PMID 11283351, 12242285, 12515383, 14690591, 15798213, 17612558 and 1 more]; NOC4 (BioGRID) [PMID 29361028]; NOP10 (IntAct/BioGRID) [PMID 16554755, 18719252, 22085967, 22117216]; NOP9 (BioGRID) [PMID 17956976]; NSL1 (IntAct) [PMID 14690591]; PAB1 (IntAct/BioGRID) [PMID 16429126, 22836166]; PEX5 (IntAct/BioGRID) [PMID 18467557]; RPF2 (IntAct/BioGRID) [PMID 21926967, 23788678]; RPL30 (IntAct) [PMID 16429126]; RPL5 (IntAct) [PMID 16429126]; RPS17A (IntAct) [PMID 16429126]; SEN1 (IntAct) [PMID 18342605]; SHQ1 (IntAct/BioGRID) [PMID 12228251, 22117216].
NHP2 interacts with SSA2 (IntAct) [PMID 16429126]; TERC (IntAct) [PMID 11160879]; TOM1 (BioGRID) [PMID 27552055]; URB1 (IntAct/BioGRID) [PMID 11805826, 15226434, 16429126]; UTP23 (BioGRID) [PMID 28082392]; XRN1 (IntAct) [PMID 16429126].
NHP2 is affected by H/ACA box small nucleolar RNA (IntAct) [PMID 14681455].
NHP2 is in a complex with GAR1 (IntAct) [PMID 14681455]; NOP10 (IntAct) [PMID 14681455].